Gene list: Post-Kala-Azar Dermal Leishmaniasis
Species: Homo sapiens
Database: Harmonizome dataset DisGeNET Gene-Disease Associations
Link: https://www.disgenet.org/browser/0/1/0/C0032749
Set type: disease
Association: gene-disease associations curated from genetic association studies
Measurement: genetic association by data aggregation from genome-wide association and other genetic association studies

Genes (26):
ADA, AQP1, CAMP, CD1A, CD207, CD28, CD40, CD68, DDX56, DPP4, FOXP3, GAL, IFNA1, IFNA13, IFNG, IFNGR1, IL10, IL4, IL6, IL9, LGALS3, RPS12, SELL, STAT1, TNF,
VDR
